microRNA set: PKA-mediated phosphorylation of CREB
Species: Homo sapiens
Database: miEAA, miRPathDB Reactome mature

microRNAs (10):
- hsa-miR-1246
- hsa-miR-1296-5p
- hsa-miR-331-3p
- hsa-miR-33b-5p
- hsa-miR-3922-5p
- hsa-miR-4539
- hsa-miR-4643
- hsa-miR-4760-3p
- hsa-miR-515-3p
- hsa-miR-586
